# cGMP biosynthetic process (GO:0006182)

Organism: Drosophila melanogaster
Source: FlyEnrichr library GO Biological Process GeneRIF Predicted zscore
Set type: genes predicted for the term from their co-expression with genes already linked to it

Genes (115):
Acf, ago, alphaTub67C, Als2, AP-1gamma, Art4, Ask1, asp, BicD, Blm, Brca2, Capr, Cenp-C, CG3632, CG42637, CG6927, Chd1, chif, ck, cno, Cnot4, CycA, dco, Dhc64C, dom,
Drep2, Duox, dx, E(bx), E23, east, eIF4G1, elg1, Etl1, fs(1)M3, fs(1)N, Fs(2)Ket, fwd, g, G9a, gig, Girdin, Grip84, grp, Gug, gwl, hang, hop, Hsf, Jabba,
Jarid2, jvl, Kdm5, Khc, kis, klar, lok, lola, Lrrk, Lsd-2, Mi-2, msk, msl-1, Mgtor, mus101, Nbr, Nedd4, nito, Nost, Nup153, Nup358, otu, ovo, par-1, Pld,
PolD1, polybromo, Ptp69D, Pxt, Ranbp21, raptor, rdx, retn, RhoGEF2, rictor, rig, Rme-8, rno, Sec16, Sfmbt, skd, sl, slmb, slpr, smg, SoYb, spd-2, spn-E, srl, ssp2,
stc, Tak1, Tango1, Tl, Top1, Top2, tor, TppII, tral, Tudor-SN, Ubr3, vas, wisp, woc, yem
